Organism: Homo sapiens
Source: Harmonizome dataset GeneRIF Biological Term Annotations
Set type: biological term
Association: gene-biological term associations from literature-supported statements describing functions of genes
Measurement: association by literature curation

Genes (9):
CTNNB1 IL17A TPSAB1 TP53 TNFSF11 TNFRSF11B TNFSF10 MUC1 NANOG

Set: haemangioma
